Relations of Homo sapiens SC5D in MSigDB transcription factor motif sets, through Pathway Commons

SC5D has its expression controlled by MYC; MYCN.